# alpha-L-fucosidase activity

Organism: Drosophila melanogaster
Source: Gene Ontology annotations
Aspect: molecular function
Evidence codes: IDA direct assay; IEA electronic annotation; TAS traceable author statement

Catalysis of the reaction: an alpha-L-fucoside + H2O = an alcohol + L-fucose.

Genes annotated directly (1):
- Fuca (alpha-L-fucosidase): enables, TAS PMID:11698403; IDA PMID:16736526; IEA

Identifier: GO:0004560
Parent terms: is a fucosidase activity
